microRNA set: GO0001654 eye development
Species: Homo sapiens
Database: miEAA, miRWalk GO mature

microRNAs (62):
hsa-let-7g-5p, hsa-miR-378a-3p, hsa-miR-26a-5p, hsa-miR-615-3p, hsa-miR-122-5p, hsa-miR-1260b, hsa-miR-19b-3p, hsa-miR-484, hsa-miR-1236-3p, hsa-miR-375-3p, hsa-miR-21-5p, hsa-miR-429, hsa-miR-7-5p, hsa-miR-149-5p, hsa-miR-1-3p, hsa-let-7a-5p, hsa-miR-522-3p, hsa-miR-877-5p, hsa-miR-22-3p, hsa-miR-30b-5p, hsa-miR-192-5p, hsa-miR-124-3p, hsa-miR-34b-3p, hsa-miR-30c-5p, hsa-let-7e-5p,
hsa-miR-324-5p, hsa-miR-760, hsa-miR-940, hsa-miR-128-3p, hsa-miR-335-5p, hsa-miR-181d-5p, hsa-miR-34a-5p, hsa-miR-9-5p, hsa-miR-215-5p, hsa-miR-652-3p, hsa-miR-126-3p, hsa-miR-204-5p, hsa-miR-590-3p, hsa-let-7b-5p, hsa-miR-27a-3p, hsa-miR-34c-5p, hsa-miR-193b-3p, hsa-miR-423-5p, hsa-miR-148b-3p, hsa-miR-125b-5p, hsa-miR-26b-5p, hsa-miR-296-3p, hsa-miR-181a-5p, hsa-miR-100-5p, hsa-miR-18a-3p,
hsa-miR-92a-3p, hsa-miR-140-5p, hsa-miR-141-3p, hsa-miR-10b-5p, hsa-miR-328-3p, hsa-miR-222-3p, hsa-miR-183-5p, hsa-miR-877-3p, hsa-miR-324-3p, hsa-miR-148a-3p, hsa-miR-145-5p, hsa-miR-10a-5p
